# ML241 Analog

Organism: Homo sapiens
Source: Probes & Drugs

Targets (5):
- CLK4 (CDC like kinase 4): biochemical pActivity 7.4
- CLK2 (CDC like kinase 2): biochemical pActivity 7.41
- DYRK1A (dual specificity tyrosine phosphorylation regulated kinase 1A): biochemical pActivity 7.22
- DYRK1B (dual specificity tyrosine phosphorylation regulated kinase 1B): biochemical pActivity 7.26
- CLK1 (CDC like kinase 1): biochemical pActivity 7.74
